Regulator (lncRNA or gene): ALMS1-IT1 (ALMS1 intronic transcript 1)
Species: Homo sapiens
Database: LncTarD

Positively regulated targets (1):
- RELA (RELA proto-oncogene, NF-kB subunit): Ischemic cerebral injury, transcriptional regulation, NF-kB signaling pathway(+); PMID 34455967
